ZNF384 (Homo sapiens): relations recorded in MSigDB transcription factor motif sets

ZNF384 controls expression of ABCB10; ACKR3; ADAMTS17; ADAMTSL1; ADNP; ADRA2B; AQP4; AQP4-AS1; ARHGAP1; ARX; ASB15; ASIC2; ATXN7L1; BATF; BCL11A; BCL11B; BCL9; BLNK; BLOC1S5; BNC2; BORCS6; BTC; C1orf122; C2orf69; C6orf62.
ZNF384 controls expression of CAB39L; CACNG3; CAPG; CARMIL1; CAST; CBLIF; CCDC6; CCND1; CCND2; CCSER2; CDK18; CDKN2C; CFI; CHCHD7; CHD2; CHMP1B; CKAP4; CNIH2; CNTD1; CNTLN; COA3; COL16A1; COL27A1; COL3A1; COLCA1.
ZNF384 controls expression of CRK; CRMA; DGKA; DLX5; DMTF1; DOCK8-AS1; ECHDC2; EDAR; EFNA5; EHMT2; ELAVL2; ERG; ESM1; FAM110D; FAM53B; FAM89B; FBXW4; FGF14; FILIP1; FLI1; FLRT3; FOXD3; FOXF2; FOXP2; FOXP3.
ZNF384 controls expression of FRMD5; GABARAP; GADD45G; GAL3ST4; GLRA2; GLS; GPR174; GPR182; GPR52; GPX1; GRM3; GSK3B; GSX1; GTF2A1L; H3-3B; HIP1; HIVEP1; HNRNPD; HNRNPR; HOXA2; HOXB3; HOXB7; HOXB9; HOXC5; HPSE2.
ZNF384 controls expression of ID2; IFT57; IGF2BP3; IGSF3; IKZF2; INTS4P1; INTS8; IRAG2; JPT2; KCNJ13; KDM6A; KIT; KLF12; KLF7; KTN1; LAMP2; LDLRAP1; LINC00470; LMO3; LUC7L3; LYPD1; LYST; MAP1A; MBNL1; MEIS2.
ZNF384 controls expression of METTL9; MGAT4C; MIR1-1HG; MMP2; MROH2B; MRPS18B; MUCL3; MYLK; MYOCD; NABP2; NCAM1; NDP; NFIX; NKX2-2; NLK; NPR3; NPVF; NR2F2; NR5A2; NRG2; NRIP2; ODF1; OFCC1; OVOL2; PAK1IP1.
ZNF384 controls expression of PAPPA; PAX1; PAXIP1; PCDH11X; PCDH11Y; PCDH12; PCDH7; PDCD10; PDE4D; PDGFB; PHF21A; PHF6; PHOX2B; PITPNC1; PKP4; PLAG1; PLEKHO1; PLP1; PNMA1; POLR2A; PPP1R10; PPP2R1B; PPP2R3C; PPP2R5D; PRICKLE1.
ZNF384 controls expression of PRRX1; PSMD11; PTCHD4; PURA; PWWP2B; PYM1; RBM43; REG4; RELCH; REPIN1; RFX4; RIMS3; RNF43; SEMA3A; SEMA3F; SEMA4G; SENP1; SGIP1; SLC10A6; SLC23A3; SLC4A1AP; SLC4A5; SLC8A3; SLITRK2; SMARCA2.
ZNF384 controls expression of SNCAIP; SOAT1; SPOCK2; ST6GALNAC5; STIM1; SYN2; SYTL2; TAB3; TBC1D5; TBL1X; TBL1Y; TCF4; TCF7L1; TDRD7; TECTA; TENT5A; TGFB3; TGIF2; TLX1; TMEM164; TMEM182; TMEM229B; TMPO; TMSB4XP1; TNKS1BP1.
ZNF384 controls expression of TOB1; TRERF1; TREX2; TUBGCP4; TULP4; TXNDC5; TYRO3; VCL; VPS13B; WAPL; WDTC1; WNT5A; WWP2; YRDC; YWHAG; ZBTB18; ZBTB20; ZEB2; ZFPM2; ZIC1; ZIC4; ZMYND8; ZNF408; ZNF513; ZNF654.
ZNF384 controls expression of ZNRD2; ZSCAN29.
ZNF384 has its expression controlled by CRX; ELK1; ETS1; ETV4; ETV7; FOXO4; GABPA; GABPB1; GABPB2; MAZ; NF1; NHLH1; POU1F1; POU3F1; RELA; REPIN1; SP1; SPI1; STAT5A; ZIC1; ZIC2; ZIC3.